# tRNA aminoacylation (GO:0043039)

Organism: Saccharomyces cerevisiae
Source: YeastEnrichr library GO Biological Process 2018
Set type: genes annotated to a Gene Ontology biological process

Genes (9):
THS1, GTF1, ARC1, PET112, MST1, HER2, MES1, VAS1, MSY1
